# rps6kb1

Organism: Homo sapiens
Source: Harmonizome dataset GeneRIF Biological Term Annotations
Set type: biological term
Association: gene-biological term associations from literature-supported statements describing functions of genes
Measurement: association by literature curation

ribosomal protein S6 kinase, 70kDa, polypeptide 1. This gene encodes a member of the ribosomal S6 kinase family of serine/threonine kinases. The encoded protein responds to mTOR (mammalian target of rapamycin) signaling to promote protein synthesis, cell growth, and cell proliferation. Activity of this gene has been associated with human cancer. Alternatively spliced transcript variants have been observed. The use of alternative translation start sites results in isoforms with longer or shorter N-termini which may differ in their subcellular localizations. There are two pseudogenes for this gene on chromosome 17. [provided by RefSeq, Jan 2013] (NCBI Entrez Gene Database, 6198)

Genes (4):
RPS6KB1, CDK1, MIR21, VMP1
